MAD1L1
Homo sapiens, Enrichr library BioPlex 2017

Set type: proteins that physically interact with the named protein or belong to its complex
Resource: http://bioplex.hms.harvard.edu/

Genes (10):
PTGR3, ASB7, BAG5, KCNAB3, BMP1, CLEC11A, C6orf141, CAVIN1, TPM1, HSPA8
